Phenotype: surface coat variant
Species: Caenorhabditis elegans
Database: WormBase phenotype annotations
Description: The electron dense, amorphous envelope that comprises the outermost layer of the cuticle varies in composition from that observed in control animals of the same developmental stage. The integrity of the surface coat is often revealed by an altered antigenicity or biochemical make up.
Identifier: WBPhenotype:0001688
Parent terms: is a cuticle development variant; is a cuticle physiology variant
Child terms with annotated genes: surface antigenicity variant (33)

Genes whose perturbation gives this phenotype (1):
- daf-11 (Receptor-type guanylate cyclase daf-11;guanylate cyclase): (allele) WB:WBVar00088554

Further genes annotated to more specific terms (32):
21ur-15583, bah-3, bus-12, bus-17, bus-4, che-3, daf-1, daf-14, daf-3, daf-4, daf-5, daf-6, daf-7, daf-8, F59G1.10, F59G1.12, F59G1.13, F59G1.4, lin-4, mlt-10, nhr-49, nsy-1, osm-3, pha-4, pmk-2,
sek-1, srf-1, srf-10, srf-2, srf-3, tax-4, tir-1
